Organism: Homo sapiens
Source: Harmonizome dataset Pathway Commons Protein-Protein Interactions
Set type: interacting protein
Association: protein-protein associations from low-throughput or high-throughput protein-protein interaction data
Measurement: association by data aggregation

Genes (3):
NFE2 PCBD2 ZSCAN1

Gene list: SSX5
synovial sarcoma, X breakpoint 5. The product of this gene belongs to the family of highly homologous synovial sarcoma X (SSX) breakpoint proteins. These proteins may function as transcriptional repressors. They are also capable of eliciting spontaneous humoral and cellular immune responses in cancer patients, and are potentially useful targets in cancer vaccine-based immunotherapy. While some of the related SSX genes are involved in t(X;18)(p11.2;q11.2) translocations that are characteristically found in all synovial sarcomas, this gene does not appear to be involved in such translocations. Two transcript variants encoding distinct isoforms have been identified for this gene. [provided by RefSeq, Jul 2013] (NCBI Entrez Gene Database, 6758)
Link: http://www.ncbi.nlm.nih.gov/gene/6758
